viral resistance increased
Caenorhabditis elegans, WormBase phenotype annotations

Animals are less prone to infection by virus compared to control.

Identifier: WBPhenotype:0002474
Parent terms: is a pathogen resistance increased

Genes whose perturbation gives this phenotype (6):
- C31C9.6 (WH1 domain-containing protein): (RNAi) WBPaper00053019
- drl-1 (Protein drl-1): (allele) WBPaper00055668
- pals-22 (Retrotrans_gag domain-containing protein): (allele) WBPaper00061877
- pot-1 (Protection of telomeres homolog 1): (RNAi) WBPaper00053019
- sid-3 (Tyrosine-protein kinase sid-3): (RNAi) WBPaper00053019
- viro-2 (WH1 domain-containing protein): (RNAi) WBPaper00053019
